Fatigable weakness of respiratory muscles
Homo sapiens, Enrichr library DisGeNET

Set type: genes associated with a disease
Resource: https://www.disgenet.org

Genes (35):
SQSTM1, MATR3, NEFH, PON1, ANG, EPHA4, TREM2, HNRNPA1, SOD1, VCP, CHCHD10, PPARGC1A, NEK1, PFN1, VAPB, PRPH, ERBB4, CHMP2B, DCTN1, OPTN, CFAP410, TARDBP, C9orf72, PON2, CCNF,
DAO, ATXN2, PON3, GLE1, UNC13A, TBK1, FIG4, TAF15, FUS, UBQLN2
